TIE1 (tyrosine kinase with immunoglobulin like and EGF like domains 1)
Homo sapiens, KEA3, GTEx.coexp library

Content: genes co-expressed with the kinase across GTEx samples

Co-expressed genes (300):
RBMS1, TMEM44, CFD, EHD2, MYCT1, SRPX, LINC02202, SH2D3C, TMEM255B, SLC5A4, ST6GALNAC3, FMO2, ADGRL4, S1PR1, EMCN, LINC02237, LINC01537, FLI1, CAVIN1, FAM167B, ABCA6, SNRK, FGF10, AOC3, SOX13,
RAPGEF3, HDAC7, RIPOR3, NOSTRIN, ABLIM3, GSC, CLEC3B, COX4I2, TRARG1, TGFBR2, SEMA3G, TCF7L1, TMEM88, PIK3R3, PZP2P, CD300LG, FAM241A, ADGRL2, RHOJ, PODN, THSD1, PCDH12, RASIP1, DUSP6, CAV1,
HTR1F, SELP, ARAP3, PLEKHG2, SPRED2, ADGRF5, CHRDL1, TAL1, CBLB, TAMALIN, PTPN12, ARHGAP31, HID1-AS1, JAM2, RAI2, DLL4, ABCD4, TNS2, KANK3, STEAP4, STING1, ELK3, TNXB, PDGFRB, TINAGL1,
FABP4, GGT5, SPRY2, TIMP3, TMEM204, ANKRD29, F8, ITIH5, ESAM, GIMAP1, LHX6, GPR146, EFNB1, BMP6, TBX2, NES, LEPROT, NR1H3, CALCRL, NPR1, SH2B3, MFAP3, DOCK6, CAVIN2, TEK,
SLC12A4, EPB41L4A, ZNF366, ADCY4, EGFL7, GALNT18, NOD1, FZD4, APOL3, LUM, MEOX2, SPRY1, TSPAN14, ZNF354B, FLT4, KDR, CXCL12, NOTCH4, CDH5, CLIC2, PEAR1, HSPA12B, HYAL2, NHERF2, LINC01929,
GBP4, BTNL9, GIMAP6, CLEC14A, GPR4, PLXND1, GIMAP8, PLAC9, UVRAG, EFNB2, RNF125, SERPING1, DIPK2B, ROBO4, MOCS1, CAV2, COL15A1, MT-ND2, LINC01140, VAMP5, SOX17, KIF26A, SELENON, NEDD9, LPL,
DLC1, PTPRM, PREX2, GJA4, SLC66A1LP, TFPI, USHBP1, ETS1, AVPR2, CYYR1, LDB2, ABCA9, SLFN11, SASH1, DOCK9, TACC1, AIFM2, CLEC1A, CPNE8, ADAMTS15, CASP4LP, TGFBR3, MEOX1, EBF3, TM4SF1,
LRRC32, RBP7, ECSCR, C1QTNF5, MRTFB, ACVRL1, TM4SF18, RAMP3, GIMAP5, TIMP4, SPAAR, FAM162B, SCRN2, RAMP2, ADH1B, MMRN2, GPC3, FAM110D, ARHGEF15, NOS3, IFI27, ANGPTL2, VEGFB, PDGFB, PODXL,
LIPE-AS1, UTRN, RIN2, CYGB, VWF, SHE, AQP1, SPRY4, CD93, CALHM2, NEURL1B, ARHGAP29, EBF1, PKN3, PPARG, CD36, HIC1, RIPOR1, TSPAN4, PHLDB1, PLEKHG1, TMEM273, GPX3, AQP7, PLVAP,
LRRC8C, FAM124B, ICAM2, GRK5, FLT1, FGD5, ANO2, GIMAP4, PNPLA2, PLSCR4, CMAHP, ZNF548, CDC37, ODF2L, PALMD, IL3RA, RBMS2, AGTR1, STARD8, RAMP2-AS1, ENG, PTPRB, TCF4, WNT11, CASKIN2,
REM1, NFIB, LINC02185, VEGFC, ANGPT2, GNG11, SWAP70, COL5A3, TCIM, GARRE1, GIMAP7, GSN, PML, LINC00622, PCAT19, ACKR1, LIFR, KCTD12, SH3D19, MMRN1, RPGR, RBMS3, LHFPL6, HEG1, BMPR2,
SHROOM4, EFCC1, INHBB, CLDN5, ERG, EDN1, CCDC50, ZNF792, APOLD1, MYO1C, SRPX2, COL4A1, KLF7, SOX18, EDNRB, BCL6B, EPAS1, AFAP1L1, EBF2, HIPK3, CD34, STOM, IL15RA, NRP1, SCARF1
